Organism: Homo sapiens
Source: GenCC gene-disease validity submissions

Genes (1):
- RP1 (RP1 axonemal microtubule associated): definitive (autosomal recessive, Ambry Genetics); definitive (autosomal recessive, ClinGen) PMID:10391211 PMID:11960024; strong (autosomal recessive, PanelApp Australia) PMID:10391211 PMID:10465120

Disease: RP1-related recessive retinopathy
Identifier: MONDO:0800399
